endopeptidase activity (GO:0004175)
Homo sapiens, miEAA, GO Annotations indirect mature

microRNAs (705):
hsa-let-7a-3p hsa-let-7b-3p hsa-let-7b-5p hsa-let-7d-5p hsa-let-7e-5p hsa-let-7f-1-3p hsa-let-7f-2-3p hsa-miR-1-3p hsa-miR-1-5p hsa-miR-100-5p hsa-miR-103a-2-5p hsa-miR-103a-3p hsa-miR-106a-3p hsa-miR-106b-5p hsa-miR-107 hsa-miR-10a-3p hsa-miR-10a-5p hsa-miR-10b-5p hsa-miR-1185-1-3p hsa-miR-1185-2-3p hsa-miR-1185-5p hsa-miR-1197 hsa-miR-122-5p hsa-miR-1224-3p hsa-miR-1229-3p
hsa-miR-1233-5p hsa-miR-1236-3p hsa-miR-1237-3p hsa-miR-1238-3p hsa-miR-124-3p hsa-miR-1247-3p hsa-miR-1248 hsa-miR-1257 hsa-miR-125b-5p hsa-miR-126-3p hsa-miR-126-5p hsa-miR-1260a hsa-miR-1260b hsa-miR-1264 hsa-miR-1265 hsa-miR-1267 hsa-miR-127-3p hsa-miR-127-5p hsa-miR-1270 hsa-miR-1271-5p hsa-miR-1273h-5p hsa-miR-1275 hsa-miR-1276 hsa-miR-1277-5p hsa-miR-128-3p
hsa-miR-1283 hsa-miR-1285-3p hsa-miR-129-5p hsa-miR-1292-3p hsa-miR-1296-3p hsa-miR-1297 hsa-miR-1298-5p hsa-miR-1299 hsa-miR-1301-3p hsa-miR-1302 hsa-miR-1304-3p hsa-miR-1306-5p hsa-miR-1307-3p hsa-miR-130a-3p hsa-miR-130a-5p hsa-miR-130b-3p hsa-miR-130b-5p hsa-miR-132-3p hsa-miR-1323 hsa-miR-133a-3p hsa-miR-133a-5p hsa-miR-133b hsa-miR-1343-3p hsa-miR-137-3p hsa-miR-138-5p
hsa-miR-140-3p hsa-miR-140-5p hsa-miR-141-3p hsa-miR-142-3p hsa-miR-143-3p hsa-miR-143-5p hsa-miR-145-5p hsa-miR-1468-3p hsa-miR-1470 hsa-miR-1471 hsa-miR-147a hsa-miR-148a-3p hsa-miR-148b-3p hsa-miR-149-3p hsa-miR-149-5p hsa-miR-150-5p hsa-miR-152-3p hsa-miR-155-3p hsa-miR-155-5p hsa-miR-15a-5p hsa-miR-15b-5p hsa-miR-16-5p hsa-miR-17-5p hsa-miR-181a-5p hsa-miR-181b-5p
hsa-miR-181c-5p hsa-miR-181d-5p hsa-miR-182-5p hsa-miR-1827 hsa-miR-183-5p hsa-miR-184 hsa-miR-185-3p hsa-miR-18a-3p hsa-miR-18a-5p hsa-miR-1908-5p hsa-miR-190a-3p hsa-miR-1910-3p hsa-miR-1913 hsa-miR-1914-5p hsa-miR-1915-5p hsa-miR-192-5p hsa-miR-193a-3p hsa-miR-193b-3p hsa-miR-193b-5p hsa-miR-194-3p hsa-miR-195-5p hsa-miR-197-3p hsa-miR-198 hsa-miR-199a-3p hsa-miR-19a-3p
hsa-miR-19b-3p hsa-miR-200a-3p hsa-miR-200b-3p hsa-miR-200c-3p hsa-miR-200c-5p hsa-miR-202-3p hsa-miR-202-5p hsa-miR-203a-3p hsa-miR-203a-5p hsa-miR-203b-3p hsa-miR-204-3p hsa-miR-204-5p hsa-miR-208a-3p hsa-miR-208a-5p hsa-miR-208b-3p hsa-miR-208b-5p hsa-miR-20a-5p hsa-miR-20b-5p hsa-miR-21-5p hsa-miR-211-5p hsa-miR-2110 hsa-miR-2117 hsa-miR-214-5p hsa-miR-215-3p hsa-miR-215-5p
hsa-miR-216a-3p hsa-miR-216a-5p hsa-miR-216b-3p hsa-miR-216b-5p hsa-miR-218-5p hsa-miR-219a-2-3p hsa-miR-219b-3p hsa-miR-22-3p hsa-miR-221-3p hsa-miR-222-3p hsa-miR-223-5p hsa-miR-2276-3p hsa-miR-2355-5p hsa-miR-23a-3p hsa-miR-23a-5p hsa-miR-23b-3p hsa-miR-23b-5p hsa-miR-23c hsa-miR-24-3p hsa-miR-2467-3p hsa-miR-25-3p hsa-miR-2682-3p hsa-miR-2682-5p hsa-miR-26a-5p hsa-miR-26b-5p
hsa-miR-27a-3p hsa-miR-27b-3p hsa-miR-27b-5p hsa-miR-2909 hsa-miR-296-3p hsa-miR-297 hsa-miR-298 hsa-miR-29a-3p hsa-miR-29b-2-5p hsa-miR-29b-3p hsa-miR-29c-3p hsa-miR-301a-3p hsa-miR-301b-3p hsa-miR-302a-3p hsa-miR-302a-5p hsa-miR-302b-3p hsa-miR-302b-5p hsa-miR-302c-3p hsa-miR-302d-3p hsa-miR-302d-5p hsa-miR-302e hsa-miR-302f hsa-miR-3064-5p hsa-miR-3065-5p hsa-miR-30b-3p
hsa-miR-30c-1-3p hsa-miR-30c-2-3p hsa-miR-30e-5p hsa-miR-3116 hsa-miR-3122 hsa-miR-3124-3p hsa-miR-3135b hsa-miR-3148 hsa-miR-3150a-3p hsa-miR-3152-5p hsa-miR-3153 hsa-miR-3155a hsa-miR-3155b hsa-miR-3165 hsa-miR-3170 hsa-miR-3176 hsa-miR-3180-5p hsa-miR-3183 hsa-miR-3187-3p hsa-miR-3187-5p hsa-miR-3188 hsa-miR-3190-5p hsa-miR-3191-3p hsa-miR-3191-5p hsa-miR-3192-3p
hsa-miR-3192-5p hsa-miR-3194-5p hsa-miR-3197 hsa-miR-32-5p hsa-miR-320a-3p hsa-miR-324-3p hsa-miR-326 hsa-miR-328-3p hsa-miR-328-5p hsa-miR-330-5p hsa-miR-331-3p hsa-miR-335-5p hsa-miR-337-3p hsa-miR-338-3p hsa-miR-339-5p hsa-miR-33a-3p hsa-miR-342-3p hsa-miR-34a-5p hsa-miR-34b-5p hsa-miR-3529-3p hsa-miR-3605-3p hsa-miR-361-3p hsa-miR-3612 hsa-miR-3613-3p hsa-miR-3617-5p
hsa-miR-3652 hsa-miR-3657 hsa-miR-3658 hsa-miR-3663-5p hsa-miR-3664-5p hsa-miR-3666 hsa-miR-367-5p hsa-miR-3679-3p hsa-miR-3681-3p hsa-miR-3681-5p hsa-miR-3685 hsa-miR-3689a-3p hsa-miR-3689b-3p hsa-miR-3689c hsa-miR-3690 hsa-miR-3691-3p hsa-miR-3714 hsa-miR-371a-5p hsa-miR-371b-5p hsa-miR-372-3p hsa-miR-372-5p hsa-miR-373-3p hsa-miR-373-5p hsa-miR-374c-5p hsa-miR-375-3p
hsa-miR-378a-3p hsa-miR-378a-5p hsa-miR-378c hsa-miR-382-3p hsa-miR-383-3p hsa-miR-384 hsa-miR-3912-3p hsa-miR-3913-5p hsa-miR-3922-3p hsa-miR-3924 hsa-miR-3925-5p hsa-miR-409-3p hsa-miR-412-3p hsa-miR-421 hsa-miR-423-3p hsa-miR-423-5p hsa-miR-424-5p hsa-miR-4253 hsa-miR-4259 hsa-miR-4262 hsa-miR-4264 hsa-miR-4270 hsa-miR-4271 hsa-miR-4273 hsa-miR-4284
hsa-miR-4286 hsa-miR-4287 hsa-miR-429 hsa-miR-4292 hsa-miR-4295 hsa-miR-4298 hsa-miR-4313 hsa-miR-4314 hsa-miR-4328 hsa-miR-4422 hsa-miR-4430 hsa-miR-4435 hsa-miR-4438 hsa-miR-4441 hsa-miR-4443 hsa-miR-4447 hsa-miR-4456 hsa-miR-4465 hsa-miR-4469 hsa-miR-4472 hsa-miR-4473 hsa-miR-448 hsa-miR-4481 hsa-miR-4482-3p hsa-miR-4490
hsa-miR-449a hsa-miR-449c-5p hsa-miR-4505 hsa-miR-450a-1-3p hsa-miR-450a-2-3p hsa-miR-4510 hsa-miR-451a hsa-miR-451b hsa-miR-452-3p hsa-miR-452-5p hsa-miR-4529-5p hsa-miR-4531 hsa-miR-454-3p hsa-miR-4540 hsa-miR-455-3p hsa-miR-4633-5p hsa-miR-4635 hsa-miR-4638-3p hsa-miR-4638-5p hsa-miR-4640-5p hsa-miR-4646-5p hsa-miR-4649-3p hsa-miR-4651 hsa-miR-4662a-5p hsa-miR-4665-5p
hsa-miR-4667-3p hsa-miR-4669 hsa-miR-4671-3p hsa-miR-4676-5p hsa-miR-4677-5p hsa-miR-4680-5p hsa-miR-4683 hsa-miR-4685-3p hsa-miR-4686 hsa-miR-4687-3p hsa-miR-4691-5p hsa-miR-4694-5p hsa-miR-4695-3p hsa-miR-4697-3p hsa-miR-4701-5p hsa-miR-4711-3p hsa-miR-4712-3p hsa-miR-4712-5p hsa-miR-4714-5p hsa-miR-4716-5p hsa-miR-4723-3p hsa-miR-4723-5p hsa-miR-4725-3p hsa-miR-4726-5p hsa-miR-4728-5p
hsa-miR-4735-5p hsa-miR-4738-5p hsa-miR-4745-5p hsa-miR-4753-3p hsa-miR-4755-3p hsa-miR-4757-5p hsa-miR-4762-3p hsa-miR-4768-3p hsa-miR-4768-5p hsa-miR-4772-3p hsa-miR-4774-5p hsa-miR-4775 hsa-miR-4777-3p hsa-miR-4779 hsa-miR-4781-3p hsa-miR-4782-5p hsa-miR-4787-5p hsa-miR-4789-5p hsa-miR-4797-3p hsa-miR-484 hsa-miR-488-3p hsa-miR-489-3p hsa-miR-491-3p hsa-miR-491-5p hsa-miR-497-5p
hsa-miR-498-5p hsa-miR-499a-5p hsa-miR-5000-5p hsa-miR-5001-3p hsa-miR-5002-5p hsa-miR-5008-3p hsa-miR-5009-3p hsa-miR-500a-5p hsa-miR-500b-3p hsa-miR-5011-5p hsa-miR-502-5p hsa-miR-504-3p hsa-miR-505-3p hsa-miR-506-3p hsa-miR-5092 hsa-miR-5094 hsa-miR-511-3p hsa-miR-512-3p hsa-miR-513a-5p hsa-miR-513c-5p hsa-miR-514a-5p hsa-miR-514b-5p hsa-miR-515-5p hsa-miR-516a-3p hsa-miR-516b-3p
hsa-miR-516b-5p hsa-miR-5189-5p hsa-miR-518c-5p hsa-miR-5193 hsa-miR-5195-3p hsa-miR-5197-5p hsa-miR-519d-3p hsa-miR-519d-5p hsa-miR-519e-5p hsa-miR-520a-3p hsa-miR-520a-5p hsa-miR-520b-3p hsa-miR-520c-3p hsa-miR-520d-3p hsa-miR-520d-5p hsa-miR-520e-3p hsa-miR-520f-3p hsa-miR-520g-3p hsa-miR-524-5p hsa-miR-525-5p hsa-miR-526b-3p hsa-miR-532-5p hsa-miR-539-5p hsa-miR-543 hsa-miR-544a
hsa-miR-548ac hsa-miR-548ae-3p hsa-miR-548ah-3p hsa-miR-548aj-3p hsa-miR-548aj-5p hsa-miR-548am-3p hsa-miR-548aq-3p hsa-miR-548as-3p hsa-miR-548au-3p hsa-miR-548aw hsa-miR-548az-5p hsa-miR-548bb-3p hsa-miR-548d-3p hsa-miR-548f-5p hsa-miR-548g-5p hsa-miR-548h-3p hsa-miR-548j-3p hsa-miR-548o-3p hsa-miR-548s hsa-miR-548t-5p hsa-miR-548x-3p hsa-miR-548x-5p hsa-miR-548z hsa-miR-550a-3p hsa-miR-550b-3p
hsa-miR-551b-5p hsa-miR-5571-5p hsa-miR-5579-3p hsa-miR-5580-3p hsa-miR-5580-5p hsa-miR-5582-3p hsa-miR-562 hsa-miR-567 hsa-miR-5680 hsa-miR-5693 hsa-miR-5695 hsa-miR-5697 hsa-miR-5698 hsa-miR-5706 hsa-miR-572 hsa-miR-575 hsa-miR-5787 hsa-miR-583 hsa-miR-587 hsa-miR-588 hsa-miR-590-3p hsa-miR-593-5p hsa-miR-595 hsa-miR-605-3p hsa-miR-605-5p
hsa-miR-6072 hsa-miR-6073 hsa-miR-6076 hsa-miR-6077 hsa-miR-608 hsa-miR-6089 hsa-miR-612 hsa-miR-6124 hsa-miR-6127 hsa-miR-6128 hsa-miR-6129 hsa-miR-6130 hsa-miR-6131 hsa-miR-6133 hsa-miR-615-3p hsa-miR-616-5p hsa-miR-619-5p hsa-miR-620 hsa-miR-629-5p hsa-miR-636 hsa-miR-641 hsa-miR-647 hsa-miR-648 hsa-miR-649 hsa-miR-6499-3p
hsa-miR-650 hsa-miR-6504-5p hsa-miR-6506-5p hsa-miR-6508-3p hsa-miR-651-3p hsa-miR-6511a-5p hsa-miR-6513-3p hsa-miR-6513-5p hsa-miR-6514-3p hsa-miR-6515-3p hsa-miR-6515-5p hsa-miR-6516-5p hsa-miR-653-5p hsa-miR-655-3p hsa-miR-659-3p hsa-miR-660-3p hsa-miR-661 hsa-miR-663a hsa-miR-665 hsa-miR-668-3p hsa-miR-670-3p hsa-miR-6716-5p hsa-miR-6721-5p hsa-miR-6722-5p hsa-miR-6728-3p
hsa-miR-6731-3p hsa-miR-6731-5p hsa-miR-6732-5p hsa-miR-6733-3p hsa-miR-6733-5p hsa-miR-6736-3p hsa-miR-6737-3p hsa-miR-6739-3p hsa-miR-6739-5p hsa-miR-6740-5p hsa-miR-6741-3p hsa-miR-6742-3p hsa-miR-6744-3p hsa-miR-6747-3p hsa-miR-6749-3p hsa-miR-6751-5p hsa-miR-6752-3p hsa-miR-6752-5p hsa-miR-6754-3p hsa-miR-6754-5p hsa-miR-6756-5p hsa-miR-6758-5p hsa-miR-676-5p hsa-miR-6763-5p hsa-miR-6764-3p
hsa-miR-6765-5p hsa-miR-6766-5p hsa-miR-6768-5p hsa-miR-6769b-3p hsa-miR-6773-3p hsa-miR-6778-3p hsa-miR-6778-5p hsa-miR-6779-5p hsa-miR-6780a-5p hsa-miR-6780b-5p hsa-miR-6781-3p hsa-miR-6782-3p hsa-miR-6783-3p hsa-miR-6783-5p hsa-miR-6785-5p hsa-miR-6787-3p hsa-miR-6787-5p hsa-miR-6788-5p hsa-miR-6791-3p hsa-miR-6791-5p hsa-miR-6792-3p hsa-miR-6793-3p hsa-miR-6795-5p hsa-miR-6797-3p hsa-miR-6798-5p
hsa-miR-6799-5p hsa-miR-6803-5p hsa-miR-6805-5p hsa-miR-6807-5p hsa-miR-6809-3p hsa-miR-6810-5p hsa-miR-6811-3p hsa-miR-6815-3p hsa-miR-6817-3p hsa-miR-6818-5p hsa-miR-6819-3p hsa-miR-6824-3p hsa-miR-6825-5p hsa-miR-6829-3p hsa-miR-6833-3p hsa-miR-6836-3p hsa-miR-6837-3p hsa-miR-6838-5p hsa-miR-6840-3p hsa-miR-6841-3p hsa-miR-6842-3p hsa-miR-6842-5p hsa-miR-6845-3p hsa-miR-6849-3p hsa-miR-6849-5p
hsa-miR-6852-5p hsa-miR-6855-5p hsa-miR-6856-5p hsa-miR-6857-5p hsa-miR-6858-3p hsa-miR-6860 hsa-miR-6862-5p hsa-miR-6867-3p hsa-miR-6867-5p hsa-miR-6868-3p hsa-miR-6870-5p hsa-miR-6872-3p hsa-miR-6873-3p hsa-miR-6873-5p hsa-miR-6877-3p hsa-miR-6878-3p hsa-miR-6879-3p hsa-miR-6880-5p hsa-miR-6882-3p hsa-miR-6882-5p hsa-miR-6883-5p hsa-miR-6885-3p hsa-miR-6885-5p hsa-miR-6887-3p hsa-miR-6887-5p
hsa-miR-6890-3p hsa-miR-6890-5p hsa-miR-6891-3p hsa-miR-7-1-3p hsa-miR-7-5p hsa-miR-708-5p hsa-miR-7106-3p hsa-miR-7106-5p hsa-miR-7108-3p hsa-miR-7109-5p hsa-miR-7110-3p hsa-miR-7110-5p hsa-miR-7111-5p hsa-miR-7113-3p hsa-miR-7114-5p hsa-miR-7150 hsa-miR-7153-3p hsa-miR-7156-5p hsa-miR-7157-3p hsa-miR-7158-3p hsa-miR-7159-3p hsa-miR-7159-5p hsa-miR-7162-5p hsa-miR-767-5p hsa-miR-770-5p
hsa-miR-7843-3p hsa-miR-7850-5p hsa-miR-7856-5p hsa-miR-7974 hsa-miR-7977 hsa-miR-8063 hsa-miR-8071 hsa-miR-8085 hsa-miR-8485 hsa-miR-875-3p hsa-miR-875-5p hsa-miR-877-3p hsa-miR-877-5p hsa-miR-887-5p hsa-miR-889-5p hsa-miR-892b hsa-miR-9-3p hsa-miR-9-5p hsa-miR-92a-3p hsa-miR-92b-3p hsa-miR-92b-5p hsa-miR-93-3p hsa-miR-93-5p hsa-miR-935 hsa-miR-939-3p
hsa-miR-942-3p hsa-miR-96-5p hsa-miR-98-3p hsa-miR-98-5p hsa-miR-99a-5p
